Transcription factor: PRDM5 (PR/SET domain 5)
Species: Homo sapiens
Database: ChEA3 tissue library, muscle
Content: genes co-expressed with the factor in samples of this tissue

Co-expressed genes (300):
ZNF780A, POU5F2, ZDHHC15, ZNF37A, CLN5, FBXO15, DDHD1, LCLAT1, TIGD1, SPATA6L, TEX9, INTU, ZNF480, PGBD2, ZNF562, FCRL5, TPH2, CFAP69, CEP43, RPAP2, NOPCHAP1, ZNF347, C4BPB, ZNF493, GALR1,
SRD5A1, ZNF37BP, CCDC30, ERVW-1, ADAM32, RP11-124L9.2, SMAD2, TRAPPC3L, TMC2, RP11-749H20.3, ZNF519, EFHC1, NXNL2, DELEC1, ZNF471, TMEM106B, IGFL4, CTD-2554C21.2, SHPRH, ACSM2A, SPEF2, ZNF224, B4GALNT2, CYP46A1, SLFN12L,
CCDC169, SULT1C5P, OLA1P3, ARHGAP15, HELB, GOLGA2P5, GLB1L3, SFT2D2, RP11-536C10.3, PDE6A, CCDC171, PUS7L, EFCAB12, SERPINA10, ZNF426, CCDC122, FAM228B, RP11-646I6.3, CCDC144A, RP11-307A17.2, AP002962.1, C12orf76, MMS22L, IQCF3, MTRFR,
CHP2, TBC1D32, ZNF200, ZNF382, GOLGA2P11, FRK, RAD51D, ATP9B, AL023806.1, CCDC144BP, CYB5R4, TCAF2, ZSCAN30, STK33, FAM47E, KYNU, ZNF670-ZNF695, CDKL5, WHAMMP3, ADGRF1, FGF13, PCDHA4, CCDC125, KLRD1, FMO5,
NPAP1, ZKSCAN3, AC008072.1, EPPIN, MAGI2, EFCAB3, ALG11, SLC14A2, ODF2L, ZNF470, XRCC2, KIAA1328, WTIP, EFCAB6, CA5B, B3GAT1, FAM227A, RP11-226E21.4, ATXN3, C2orf81, OPHN1, FAM241A, ZNF788P, SFXN2, SLC27A5,
SZT2, UGT1A1, WDPCP, NIBAN3, SPTLC3, ZFP14, SUCLG2P4, REDIC1, ALPK1, CCDC148, FSIP2, SHC4, USP33, RP11-455G16.1, KCNV1, UTS2B, EYS, TPK1, RDH16, MIPOL1, LRRC57, ZC3H11D, THUMPD1, ANXA13, KIR3DX1,
KPNA5, PATE4, PLEKHD1, ANKRD36BP2, HTRA4, ZNF660, FAM221A, ADAMTSL3, HSD17B2, WHAMMP2, DPY19L2P2, ZNF506, ADH4, GSTO2, APOL4, RP11-169L17.3, TTC34, IYD, GCSAML, IRAK1BP1, NPFFR1, UNC80, RP11-386I23.1, RP11-74M13.4, ASB3,
CLLU1, HLA-DQA1, NAPG, CTD-2311M21.2, CPN2, ZNF225, ASTN2, CYP3A5, KIAA2012, LINC02898, MCF2L2, POTEC, PDZD9, RP11-484L7.2, SIGLEC8, AP000705.8, ZNF717, POC1B, CSMD3, SCART1, ACSBG1, RGR, AKR1B15, MCM9, GVQW1,
ANKLE1, EFCAB5, ORC4, PPIP5K2, SCG3, SCN1A, TESPA1, INO80C, DYNAP, RPS4XP5, ZNF585B, KLF8, CLEC2D, TMEM212, SULT1B1, CYP27C1, MGAT4C, C8orf34, RP11-47I22.4, HTN1, NME7, LECT2, SCAI, FAM111B, SSTR2,
ITK, HLA-L, CTC-281F24.3, SCD5, ZNF445, CD226, CYB5R5, BLOC1S6, TSPAN19, SLC6A20, RP5-1000K24.2, PDE12, RP11-9J18.1, OPRM1, RP11-10O17.1, ACSM2B, CRYBB2P1, DNAH7, CHMP1B2P, ZNF793, FOXL2NB, HTN3, TEX35, DNAI4, ZNF280D,
ZNF26, NUDT16L2P, FNTA, PRDM7, TBCK, PPP5D1P, FAM120C, ZNF621, NTRK3, ZNF571, TMEM45A, ABHD12B, POU2AF1, RP11-153M7.3, ZNF773, REL, GPALPP1, RILPL2, RP11-308D16.2, OR7D2, TCTN1, XKR4, SCIN, ZNF765, FTO,
KATNAL2, OR11A1, CTCFL, TMEM236, RASEF, KIAA0825, TBC1D8B, SLC22A25, RP11-64D22.1, CCSER1, RP11-241F15.3, LINS1, PARP15, MAB21L3, DCDC1, CECR7, NWD1, CNGB3, RP11-153I24.5, ZNF429, FBXO24, KRABD5, CFAP54, KCNMB3, LDHAL6CP
